# interleukin-2-mediated signaling pathway

Organism: Homo sapiens
Source: Harmonizome dataset GO Biological Process Annotations 2023
Set type: biological process
Association: gene-biological process associations from curated gene annotations
Measurement: association by literature curation

A series of molecular signals initiated by the binding of interleukin-2 to a receptor on the surface of a cell, and ending with regulation of a downstream cellular process, e.g. transcription. (Gene Ontology, GO_0038110)

Genes (8):
IL2RB, IL2RA, IL2RG, STAT3, JAK3, JAK1, IL2, STAT5A

Link: http://amigo.geneontology.org/amigo/term/GO_0038110
